# Follicular dendritic cell, Tonsil

Organism: Homo sapiens
Source: CellMarker 2.0
Tissue: Tonsil
Condition: normal

Marker genes (1):
- CMD1B (cardiomyopathy, dilated 1B (autosomal dominant)): experiment (PMID 8145036)

Cell Ontology: CL:0000442
Papers: Functionally active Epstein-Barr virus-transformed follicular dendritic cell-like cell lines. The Journal of experimental medicine 1994 (PMID 8145036)
